CTB-129O4.1
Homo sapiens, miEAA, NPInter mature

microRNAs (10):
- hsa-miR-28-3p
- hsa-miR-760
- hsa-miR-532-3p
- hsa-miR-370-3p
- hsa-miR-27b-3p
- hsa-miR-6893-3p
- hsa-miR-1249-3p
- hsa-miR-335-3p
- hsa-miR-224-5p
- hsa-miR-423-5p
